Disease: major depressive disorder
Species: Homo sapiens
Database: Alliance of Genome Resources disease annotations
Description: A depressive disorder that is characterized by at least two weeks of loss of interest or pleasure in normally enjoyable activities or depressed mood along with additional cognitive or somatic impairments such as appetite or weight changes, sleep difficulties, psychomotor agitation or retardation, fatigue or loss of energy, diminished ability to think or concentrate, feelings of worthlessness or excessive guilt, and suicidality.
Identifier: DOID:1470
Synonyms: involutional depression; involutional melancholia; involutional paraphrenia; involutional paraphrenias; involutional psychoses; involutional psychosis
Parent terms: is a depressive disorder
Child terms with annotated genes: melancholic depression (8)
Evidence codes: IAGP association of genotype and phenotype; IEA electronic annotation; IEP expression pattern

Associated genes (51):
- IL10 (interleukin 10): implicated, IAGP PMID:30734130
- SLC5A7 (solute carrier family 5 member 7): marker, IEP PMID:28420875
- BDNF (brain derived neurotrophic factor): marker, IEP PMID:21803060
- RAPH1 (Ras association (RalGDS/AF-6) and pleckstrin homology domains 1): marker, IEP PMID:25226551
- HSPA1A (heat shock protein family A (Hsp70) member 1A): implicated, IAGP PMID:17428599
- SYN1 (synapsin I): marker, IEP PMID:22885997
- ATOSB (atos homolog B): marker, IEP PMID:25226551
- FOXP2 (forkhead box P2): implicated, IAGP PMID:22404659
- CADM1 (cell adhesion molecule 1): marker, IEP PMID:25226551
- APOA4 (apolipoprotein A4): marker via orthology, IEA based on Apoa4 (Rno)
- HTR2C (5-hydroxytryptamine receptor 2C): implicated via orthology, IEA based on Htr2c (Rno)
- TPH2 (tryptophan hydroxylase 2): implicated, IAGP; IAGP PMID:19734157; IAGP PMID:21182896
- GATA1 (GATA binding protein 1): marker, IEP PMID:22885997
- IL5 (interleukin 5): marker, IEP PMID:22230487
- PSME1 (proteasome activator subunit 1): marker, IEP PMID:25226551
- EIF4B (eukaryotic translation initiation factor 4B): marker, IEP PMID:21635931
- NR3C1 (nuclear receptor subfamily 3 group C member 1): implicated, IAGP PMID:18246526
- TENT5A (terminal nucleotidyltransferase 5A): marker, IEP PMID:25226551
- HSPA1L (heat shock protein family A (Hsp70) member 1 like): implicated, IAGP PMID:17428599
- NRG1 (neuregulin 1): marker, IEP PMID:29295823
- PTEN (phosphatase and tensin homolog): marker, IEP PMID:12969265
- CYP2D6 (cytochrome P450 family 2 subfamily D member 6 (gene/pseudogene)): implicated, IAGP PMID:34117140
- PDYN (prodynorphin): marker, IEP PMID:24231353 | implicated, IAGP PMID:35271823
- CRTC1 (CREB regulated transcription coactivator 1): implicated via orthology, IEA based on Crtc1 (Mmu)
- APOA1 (apolipoprotein A1): marker via orthology, IEA based on Apoa1 (Rno)
- NOS1 (nitric oxide synthase 1): marker via orthology, IEA based on Nos1 (Rno)
- ADCY3 (adenylate cyclase 3): marker, IEP PMID:25226551 | implicated, IAGP PMID:21042317 | implicated via orthology, IEA based on Adcy3 (Mmu)
- HTR1B (5-hydroxytryptamine receptor 1B): implicated, IAGP PMID:12496953; IAGP PMID:28923721
- NPY2R (neuropeptide Y receptor Y2): implicated, IAGP PMID:27584037
- HTR2A (5-hydroxytryptamine receptor 2A): implicated, IAGP
- CA1 (carbonic anhydrase 1): implicated via orthology, IEA based on Ca1 (Mmu)
- LBP (lipopolysaccharide binding protein): marker, IEP PMID:36854305
- CTNND2 (catenin delta 2): implicated, IAGP PMID:24256404
- MARCKS (myristoylated alanine rich protein kinase C substrate): marker, IEP PMID:25226551
- DUSP1 (dual specificity phosphatase 1): marker, IEP PMID:20953200
- DGKA (diacylglycerol kinase alpha): marker, IEP PMID:25226551
- CHRM2 (cholinergic receptor muscarinic 2): marker, IEP PMID:19103464 | implicated, IAGP PMID:12116189
- NTRK2 (neurotrophic receptor tyrosine kinase 2): implicated, IAGP PMID:20124106; IAGP PMID:19844206 | marker, IEP PMID:21223646
- ARRB1 (arrestin beta 1): marker, IEP PMID:15514408
- PAWR (pro-apoptotic WT1 regulator): marker, IEP PMID:20067857
- DISC1 (DISC1 scaffold protein): marker, IEP PMID:15657124 | implicated, IAGP PMID:16959794
- FKBP5 (FKBP prolyl isomerase 5): implicated, IAGP; IAGP PMID:20090668
- CHRNB3 (cholinergic receptor nicotinic beta 3 subunit): marker, IEP PMID:28420875
- TLR7 (toll like receptor 7): marker, IEP PMID:25226551
- IL3 (interleukin 3): marker, IEP PMID:20479761
- MED12 (mediator complex subunit 12): implicated, IAGP PMID:12216017
- IL6 (interleukin 6): implicated, IAGP PMID:30734130
- CALM2 (calmodulin 2): marker, IEP PMID:22885997
- MC1R (melanocortin 1 receptor): implicated, IAGP PMID:21052032
- CNTNAP2 (contactin associated protein 2): implicated, IAGP PMID:23123147
- SLC6A4 (solute carrier family 6 member 4): implicated, IAGP PMID:15812265; IAGP PMID:12955294; IAGP PMID:27439447; 2 more

Shown not to apply (3):
- FOXP2 : not implicated, IAGP PMID:22404659
- SLC6A4 : not implicated, IAGP PMID:12872203
- TPH2 : not implicated, IAGP PMID:17251907

Further genes annotated to more specific terms (5):
TPH1, HAP1, MORC1, PCLO, GABRD
